Gene list: PMC8656035-40001 2021 613 MOESM2 ESM.docx-34-FOXN1 FOXN1
Species: Homo sapiens
Database: Enrichr library Rummagene transcription factors
Study: PMC8656035
Set type: gene sets mined from supplementary tables of open-access papers
Resource: https://rummagene.com/

Genes (63):
PROCA1, GAS2L2, SUPT6H, SCN4A, OR4D1, LRRC37A3, RGS9, SLFN12L, KRTAP9-6, DCAF7, LRRC37A2, FNDC8, STAT3, ATAD5, NUFIP2, ABCA6, AXIN2, KRTAP4-5, POLG2, LRRC37A, WFIKKN2, MBTD1, ERN1, KRTAP9-2, KRT14,
FMNL1, SMG8, CACNA1G, KRTAP9-9, BRIP1, TADA2A, KRTAP9-8, TMEM132E, VEZF1, HROB, VAT1, DDX42, SLFN12, G6PC1, GPATCH8, CPD, KCNH6, SLFN11, SEZ6, UTP18, PPM1D, BLTP2, TUBD1, AMZ2, TTLL6,
STAT5A, KRTAP9-7, ADAP2, GHDC, KRTAP9-3, COL1A1, KRTAP9-4, KRT33A, KRTAP4-3, SLFN13, KRTAP4-11, LRRC37B, SPAG5
